Gene list: phosphatidylinositol phosphate 4-phosphatase activity
Species: Homo sapiens
Database: Harmonizome dataset GO Molecular Function Annotations 2023
Description: Catalysis of the removal of the 4-phosphate group of a phosphatidylinositol phosphate. (Gene Ontology, GO_0034596)
Link: http://amigo.geneontology.org/amigo/term/GO:0034596
Set type: molecular function
Association: gene-molecular function associations from curated gene annotations
Measurement: association by literature curation

Genes (8):
- PIP4P2 (phosphatidylinositol-4,5-bisphosphate 4-phosphatase 2)
- SYNJ2 (synaptojanin 2)
- SACM1L (SAC1 like phosphatidylinositide phosphatase)
- SYNJ1 (synaptojanin 1)
- PIP4P1 (phosphatidylinositol-4,5-bisphosphate 4-phosphatase 1)
- INPP4B (inositol polyphosphate-4-phosphatase type II B)
- OCRL (OCRL inositol polyphosphate-5-phosphatase)
- INPP4A (inositol polyphosphate-4-phosphatase type I A)
